Neutrophil Soft Tissue Human
Homo sapiens, Enrichr library CellMarker 2024

Set type: marker genes of a cell type
Resource: http://bio-bigdata.hrbmu.edu.cn/CellMarker/

Genes (13):
- CEACAM3 (CEA cell adhesion molecule 3)
- CXCR1 (C-X-C motif chemokine receptor 1)
- CXCR2 (C-X-C motif chemokine receptor 2)
- CYP4F3 (cytochrome P450 family 4 subfamily F member 3)
- FCGR3B (Fc gamma receptor IIIb)
- HAL (histidine ammonia-lyase)
- KCNJ15 (potassium inwardly rectifying channel subfamily J member 15)
- MEGF9 (multiple EGF like domains 9)
- SLC25A37 (solute carrier family 25 member 37)
- STEAP4 (STEAP4 metalloreductase)
- TECPR2 (tectonin beta-propeller repeat containing 2)
- TLE3 (TLE family member 3, transcriptional corepressor)
- TNFRSF10C (TNF receptor superfamily member 10c)
